# BIOCARTA_PTC1_PATHWAY

Organism: Homo sapiens
Source: MSigDB 2026.2.Hs, BioCarta pathways

Sonic Hedgehog (SHH) Receptor Ptc1 Regulates cell cycle. Sonic Hedgehog (Shh) is a secreted protein identified genetically as an important developmental factor. Shh provides a morphogenic signal in the developing CNS, organizing the spatial patterning of cells in the midbrain and inducing proliferation of neuronal precursor cells in the developing cerebellum, neural tube and retina. Proliferative signaling by Shh is involved in the development of cancer, including specific brain and skin cancers such as basal cell carcinomas. Sonic hedgehog signaling may proceed by more than one mechanism. One signaling pathway is activated by Shh binding to Patched (Ptc-1) which releases inhibition of the GPCR Smoothened, activating the Shh signaling pathway and allowing progression through the G1 phase of the cell cycle. Shh can also affect progression through the G2/M transition. Patched binds to phosphorylated Cyclin B1, one component of the M-phase promoting factor (MPF), along with the kinase Cdc2. The interaction of Cyclin B1 with Patched blocks MPF activity, blocking progression through the G2/M transition. Shh binding leads to degradation of Ptc-1, release of Cyclin B1, and entry of the cyclin B1 into the nucleus. Patched acts as a tumor suppressor by blocking MPF activity. Blockade of the Hedgehog pathway by cyclopamine demonstrated the therapeutic potential of Hedgehog inhibition in the treatment of some cancers.

Members (11):
- CCNB1 (cyclin B1)
- CCNH (cyclin H)
- CDC25A (cell division cycle 25A)
- CDC25B (cell division cycle 25B)
- CDC25C (cell division cycle 25C)
- CDK1 (cyclin dependent kinase 1)
- CDK7 (cyclin dependent kinase 7)
- MNAT1 (MNAT1 component of CDK activating kinase)
- PTCH1 (patched 1)
- SHH (sonic hedgehog signaling molecule)
- XPO1 (exportin 1)
